Organism: Saccharomyces cerevisiae S288C
Source: Gene Ontology annotations
Aspect: biological process
Evidence codes: IBA biological aspect of ancestor; IEA electronic annotation; RCA reviewed computational analysis

Genes annotated directly (6):
- ILV5 (ketol-acid reductoisomerase): involved in, IBA; IEA; RCA
- ILV2 (acetolactate synthase catalytic subunit): involved in, IBA; IEA
- BAT2 (branched-chain-amino-acid transaminase BAT2): involved in, IEA; RCA
- BAT1 (branched-chain-amino-acid transaminase BAT1): involved in, IEA; RCA
- ILV6 (acetolactate synthase regulatory subunit): involved in, IEA
- ILV3 (dihydroxy-acid dehydratase ILV3): involved in, IEA; RCA

Complexes and other annotated entities (1):
- Acetolactate synthase complex: involved in, RCA

GO term: L-valine biosynthetic process
The chemical reactions and pathways resulting in the formation of valine, 2-amino-3-methylbutanoic acid.
Identifier: GO:0009099
Synonyms: valine anabolism; valine biosynthesis; valine formation; valine synthesis
Parent terms: is a pyruvate family amino acid biosynthetic process; is a branched-chain amino acid biosynthetic process
